Gene set: PMC10134362-CAM4-12-8452-s004.xlsx-Venny-421 In Cis KO Down And Cis WT Down
Species: Homo sapiens
Database: Enrichr library Rummagene signatures
Study: PMC10134362
Set type: gene sets mined from supplementary tables of open-access papers
Resource: https://rummagene.com/

Labelled down (387):
ABCB1 ABCG1 ABCG2 ABTB2 ADAM12 ADAMTS17 ADGRG4 ADM ADM2 ADPRHL1 AHR AJUBA ALDH1L2 ALOXE3 ALPK2 AMIGO2 ANGPT4 ANKRD29 AP3B2 APOLD1 AQP3 ARHGAP9 ARID5B ARRDC4 ASIC4
ASNS ATF3 ATP6V1B2 ATXN1 AVPI1 BDNF BIRC3 BMPER BMPR1B BSN BTK C8orf44-SGK3 CABLES1 CACNA1C CADPS CALCA CCDC169 CCDC68 CCND2 CDC14A CDC42EP1 CDK15 CEACAM19 CEBPB CEBPG
CGAS CGB1 CGB2 CGB3 CGB5 CGB7 CGB8 CHMP4C CHRM4 CITED1 CLIC4 CNKSR1 COL19A1 CPEB2 CREB5 CREBRF CSGALNACT2 CTH CYP1A1 CYP1B1 CYP4V2 DDIT3 DHRS2 DIRAS1 DLK2
DLX2 DNAH12 DNAI4 DNAJB9 DNER DUSP1 ECM2 EDIL3 EFCAB12 EIF5A2 ELAPOR1 ELFN2 EMX1 EPAS1 EPHA5 EPHB2 ERFE EXOC6B EXPH5 EYA4 FAM24A FAM24B FGF2 FGFR3 FOSL2
FOXN2 FOXO3 FRAS1 FST FSTL3 GABARAPL1 GABARAPL3 GALNT3 GAN GAS2 GATA6 GCH1 GCNT4 GDF15 GEM GFI1 GFOD1 GFPT1 GJA3 GLI1 GLIS1 GNAI1 GOLT1B GREM1 GRM4
GSTO2 GTF2IRD2 GTF2IRD2B GTPBP10 H2AC4 H2AC8 H2BC18 H2BC5 H3C13 H3C14 H3C15 H3C2 H4C1 H4C11 H4C12 H4C13 H4C14 H4C15 H4C16 H4C2 H4C3 H4C4 H4C5 H4C6 H4C8
H4C9 HDAC9 HEATR4 HEY2 HHIPL2 HKDC1 HMOX1 HRK ID2 ID4 IER5 IGDCC4 IGFBP1 IL11 IL17D IL24 IL6 IL6R IL6ST INHBE INKA2 IQCN IRF1 IRS2 KCNG3
KCNJ14 KCNK15 KCNQ3 KCTD16 KIF1A KLF10 KLF15 KLF4 KLF5 KLHL29 KRT79 KRT80 KRT81 LGI4 LGR6 LHB LHFPL2 LMBRD2 LMO4 LONRF3 LPL LRP11 LTO1 LURAP1L LZTS1
MAB21L3 MAFB MAFG MAFK MAP1LC3B MAP1LC3B2 MBNL2 MBNL3 MBP MEGF11 MFNG MKX MMP24 MMP3 MOSPD1 MTHFD2 MXD1 MYB MYBL1 MYO15B MYPN NAMPT NANOS1 NATD1 NCOA7
NEDD4L NFKBIB NFXL1 NGFR NIPAL2 NKX1-2 NKX3-1 NOTCH1 NPC1 NR1D1 NR1D2 NTN4 NUPR1 OGFOD1 OGFRL1 OLIG2 OR2B6 OSTM1 PAIP2B PAPPA2 PARM1 PAX5 PCDH1 PCGF5 PCK2
PCSK6 PDE4D PEA15 PER2 PGPEP1 PGR PHF21B PHF24 PID1 PIM1 PIPOX PLD6 PLPP3 PLXNC1 POLR1H PPP1R15A PRDM16 PRKCE PROX1 PSAT1 PSPH PTPRM PTPRO PXK PYCR1
RAB27B RAD1 RASGRF2 RASGRP3 RASSF1 RBM20 RHOB RNF125 RUNX1T1 RUNX2 SAMD11 SAMD4A SARNP SARS1 SCN3B SDK2 SEMA3C SEMA5A SERPINB2 SERTAD2 SGK3 SGMS2 SGPP1 SHBG SHISAL1
SINHCAF SIRT1 SIX1 SIX4 SLC1A4 SLC1A5 SLC22A15 SLC35A3 SLC3A2 SLC41A2 SLC44A5 SLC4A4 SLC6A9 SLC7A3 SLC7A5 SLC9C1 SLC9D1 SLCO5A1 SMAD7 SMIM14 SMPD3 SNAI2 SNAPC1 SOCS3 SOD2
SOX21 SOX30 SP8 SPOCK2 SPX SQSTM1 SRGAP3 STC2 SUSD6 TAPT1 TBC1D12 TEF TGFA TGFB2 THRB TINCR TIPARP TM6SF1 TMED5 TMEM267 TMEM38B TMEM47 TMEM71 TMTC1 TNC
TNFRSF9 TNRC6C TRIM36 TRIM67 TSC22D3 TSLP TUFT1 TXNIP TXNL4B UBL4B ULBP1 ULBP2 ULBP3 USP53 UTP23 VDR VEGFA VGLL3 VIP VLDLR WDSUB1 WNT9A XBP1 ZBTB10 ZBTB8A
ZC3H12C ZC3H8 ZFYVE28 ZHX2 ZIC2 ZNF136 ZNF274 ZNF419 ZNF536 ZNF566 ZNF711 ZNF773
